tec
Homo sapiens, Harmonizome dataset GeneRIF Biological Term Annotations

tec protein tyrosine kinase. The protein encoded by this gene belongs to the Tec family of non-receptor protein-tyrosine kinases containing a pleckstrin homology domain. Tec family kinases are involved in the intracellular signaling mechanisms of cytokine receptors, lymphocyte surface antigens, heterotrimeric G-protein coupled receptors, and integrin molecules. They are also key players in the regulation of the immune functions. Tec kinase is an integral component of T cell signaling and has a distinct role in T cell activation. This gene may be associated with myelodysplastic syndrome. [provided by RefSeq, Jul 2008] (NCBI Entrez Gene Database, 7006)

Set type: biological term
Association: gene-biological term associations from literature-supported statements describing functions of genes
Measurement: association by literature curation

Genes (23):
BTK CXCR4 TLR4 INPP5D CD28 ITK INPPL1 IL6 DEF6 SBSN PTGIR TFG PPIA IFNGR1 TEC TAF15 BMX PLA2G7 FGF2 DOK2 EWSR1 NRP2 DOK1
